Set: hsa-miR-4478
Species: Homo sapiens
Database: Harmonizome dataset TargetScan Predicted Conserved microRNA Targets
Link: http://www.targetscan.org/cgi-bin/targetscan/vert_70/targetscan.cgi?mirg=hsa-miR-4478
Set type: microRNA
Association: target gene-microRNA associations predicted using conserved miRNA seed sequences
Measurement: association by computational motif search

Genes (261):
VTA1, MTSS1, TMCC3, ALB, OLFML1, ZC3H4, NDUFAF5, UST, SPOCK2, ZFTA, IKBKE, MEGF11, OTUD4, ZBTB10, SLC39A9, TCAF1, CLVS1, FOXK2, XK, MXRA7, CD163, SZRD1, MED14, PABPC5, CRB1,
GTF3C2, ARF4, MMP24, AGPAT1, TBC1D5, SGSM1, PIK3AP1, SRRM4, DYNLL1, RAB27A, SELENOT, LMLN, REEP3, DCAF7, MGST3, RABL3, ZZEF1, ANO4, ZCCHC8, GABRB2, ZNF275, ARMCX5-GPRASP2, GSS, RGS2, USF3,
AHNAK, AP3M2, EPB41L5, PTEN, FOXL1, GPRASP2, ENPP6, OPCML, MAPK10, RNGTT, PPARGC1A, CDC23, SLC24A2, ARHGAP36, PARP16, AMD1, ARHGAP5, JPT2, UNC5D, GAB2, ARHGAP44, SYN3, RAPGEF5, CMTM6, LDLRAP1,
HSPB7, CREBL2, SAP130, GNB4, KIAA0408, NFIB, IER5L, PRPF3, RC3H1, AMPD3, VCAN, RBMS3, KPNA1, SOX5, STX5, MEF2D, KHNYN, SMCHD1, UBAP2L, TNKS, ALKBH1, LRP5L, GGA2, CORO2B, SMG1,
RUSC2, DPF2, NFIX, XPO5, RORA, SLC48A1, MAPKAPK3, EEF2K, CEP68, NELFE, THRB, QTMAN, SMAP2, ATAD2B, EFHD1, GOSR2, ZC3H7B, MTMR6, RASSF5, CELF6, C5orf63, NKAIN1, LRRC7, PHC2, RBM25,
SCNN1A, TBL1X, ANK1, GSE1, STK4, RAB11FIP5, RNF41, NEMP1, CHD3, EFCC1, HMBOX1, FRMD5, PSMD8, SLC39A10, RGL1, RAB34, ARL4C, KLC2, PTPN1, C11orf68, TSC22D3, DOCK5, ST14, KPNA3, ZNF831,
KCNJ11, GJA4, PAFAH2, EDEM3, AKIP1, IL13, MTMR3, PLPPR2, LRRTM3, MTCL2, CEP85, HIF1AN, SMIM43, TPM3, HDAC5, PCBP2, CCDC97, TCF7, DLG3, ABHD2, PHLPP2, KIAA1549, WHRN, CPLX3, MCMBP,
CSRNP3, THEMIS2, SHISA9, GRAPL, LRRC15, PTAR1, ATP11A, SH3KBP1, EEFSEC, PSD3, STXBP5L, PTGES, CYB5R3, RBSN, TNFRSF1B, PRCD, RAB9B, MBNL3, HS2ST1, ITGA5, SHROOM4, EIF4B, STX17, ARFGEF3, MN1,
FKBP4, PPP3CA, BTRC, FOXP2, FAM53C, IFNLR1, PLEKHA6, KCMF1, NXPH3, APBA1, SMDT1, ACVRL1, ZCCHC14, WNT3A, AP2B1, IL2RB, SOX11, UBR5, PPP1R9A, PPARGC1B, SHE, METTL8, SFMBT2, LOC253044, RETREG3,
ZNF81, PDPR, DIPK2B, KIAA0319, ABI2, MED29, ZFP14, CREB5, TRAM2, HAPSTR1, ONECUT2, CBX5, VSIR, KIAA1549L, FOSB, HIC2, PPP1R9B, NALF2, SP1, PRKCA, PAG1, RUNX1, DNAJB2, COMMD2, TET2,
STRN, CLCN5, KLHDC10, ADGRL1, GTPBP1, HS6ST3, MGAT4A, RAB22A, MAP3K3, SESTD1, INKA2
